# amyotrophic lateral sclerosis-parkinsonism/dementia complex 1

Organism: Mus musculus
Source: Alliance of Genome Resources disease annotations
Evidence codes: IEA electronic annotation

A neurodegenerative disease characterized by chronic, progressive amyotrophic lateral sclerosis and parkinsonism-dementia. Susceptibility to this disease is influenced by heterozygous mutation in TRPM7 on 15q21.2.

Associated genes (1):
- Trpm7 (transient receptor potential cation channel, subfamily M, member 7): implicated via orthology, IEA based on TRPM7 (Hsa)

Identifier: DOID:0111246
Synonyms: ALS-PDC; amyotrophic lateral sclerosis, Guam form; AMYOTROPHIC LATERAL SCLEROSIS-PARKINSONISM-DEMENTIA COMPLEX; amyotrophic lateral sclerosis, parkinsonism, dementia complex of Guam; Amyotrophic lateral sclerosis-parkinsonism-dementia of Guam syndrome; Guam disease
Parent terms: is a dementia; is a Parkinson's disease; is a amyotrophic lateral sclerosis
